Organism: Arabidopsis thaliana
Source: Gene Ontology annotations
Aspect: biological process
Evidence codes: IBA biological aspect of ancestor

Genes annotated directly (1):
- PDX2: involved in, IBA

Further genes annotated to more specific terms (6):
AT2G46580, PDX1.1, PDX1.2, PPOX, RSR4, SOS4

GO term: pyridoxine metabolic process
The chemical reactions and pathways involving pyridoxine, 2-methyl-3-hydroxy-4,5-bis(hydroxymethyl)pyridine, one of the vitamin B6 compounds. Pyridoxal, pyridoxamine and pyridoxine are collectively known as vitamin B6, and are efficiently converted to the biologically active form of vitamin B6, pyridoxal phosphate.
Identifier: GO:0008614
Synonyms: pyridoxine metabolism
Parent terms: is a vitamin B6 metabolic process
Child terms with annotated genes: pyridoxine biosynthetic process (6)
